# sodium-dependent multivitamin transmembrane transporter activity (GO:0008523)

Organism: Mus musculus
Source: miEAA, GO Annotations indirect mature

microRNAs (1):
- mmu-miR-223-3p
